primary hyperoxaluria type 3
Mus musculus, Alliance of Genome Resources disease annotations

A primary hyperoxaluria characterized by recurring calcium oxalate stones that has material basis in homozygous or compound heterozygous mutation in the HOGA1 gene on chromosome 10q24.2.

Identifier: DOID:0111672
Synonyms: HOGA1-RELATED CONDITION; HP3; PH III; primary hyperoxaluria type III
Parent terms: is a primary hyperoxaluria
Evidence codes: IEA electronic annotation

Associated genes (1):
- Hoga1 (4-hydroxy-2-oxoglutarate aldolase 1): implicated via orthology, IEA based on HOGA1 (Hsa)
